retinoschisis
Xenopus tropicalis, Alliance of Genome Resources disease annotations

A vitreoretinal dystrophy characterized by splitting of the neuroretinal layers. It occurs in two forms: degenerative retinoschisis and X chromosome-linked juvenile retinoschisis.

Identifier: DOID:8465
Synonyms: degenerative retinoschisis; juvenile retinoschisis; retinoschises; RS
Parent terms: is a retinal degeneration
Child terms with annotated genes: X-linked juvenile retinoschisis 1 (1)
Evidence codes: IEA electronic annotation

Associated genes (2):
- rs1 (retinoschisin 1): implicated via orthology, IEA based on RS1 (Hsa)
- tyr (tyrosinase): implicated via orthology, IEA based on TYR (Hsa)
